# SPATIAL MEMORY

Organism: Homo sapiens
Source: Enrichr library GWAS Catalog 2025
Set type: genes mapped to variants associated with a trait
Resource: https://www.ebi.ac.uk/gwas

Genes (15):
CFAP46, CNTN5, CSMD1, DPPA2, DSEL, FHL5, HCN1, HIVEP3, NFKBIZ, PDGFRL, SAXO4, TAFA1, TFF3, TMEM163, TSHZ2
